Organism: Homo sapiens
Source: ChEA3 tissue library, retina
Content: genes co-expressed with the factor in samples of this tissue

Co-expressed genes (300):
TRIM71, ADGRL2, ZNF117, TRIM24, MED28, SORCS1, FNBP1L, MYB, TTC14, STOX2, ERV3-1, PLXNC1, ZNF84, PURG, TMTC2, PAX6, PDE7A, SENP7, NWD2, DMTF1, SESTD1, ARHGEF26, NKTR, CCDC14, TRIM45,
ZBTB10, LGR4, TMEM218, HECTD2, ADGRA3, E2F5, PLEKHA1, FZD5, TIA1, ZNF704, PGAP1, SOX4, GLI3, SOX2, ZC3H12C, NSD3, UBR5, CRACD, PTPRD, WDR19, VASH2, SFPQ, NEUROG2, MARCKS, ANKRD50,
AIF1L, CREB1, ZNF300, TMTC4, PCDHB15, TNKS, FAM117B, SREK1, KALRN, MTF2, ZNF140, PTF1A, CUX2, MARCHF6, NAA16, SCN3A, GRIP1, MAP3K7, PHTF1, ASCL1, MEX3A, LHX9, KLHL7, LRRN3, NHLRC3,
CPSF6, DTX4, NAALAD2, MAPK8, POU3F2, MED23, BCL7A, EPHA5, NRARP, WDR48, RP11-248C1.3, FAM76B, PTPRO, PCGF3, CREBZF, PHF20L1, MAB21L1, DLL1, UBXN2B, RP11-488L18.6, PNISR, KCNMB4, STAG3, RBM5, MAGI1,
PHIP, PTMA, ZBTB39, PLPPR1, FAM13B, C8orf44, ZNF662, PTPRZ1, TOX, WDR27, DCAF16, RFX3, PROKR1, FOXN4, ZFP62, TRIM13, MOB3B, ANAPC4, AGPAT4, MEIS1, CCNA1, HNRNPH1, CXCR4, JAKMIP2, CCDC34,
NSUN6, FUT9, NEK3, SSBP2, C14orf39, CEP41, SUPT20H, SLC4A8, SF3B1, ZNF22, MYO16, ILDR2, DACH1, TEKT2, DENND11, SMARCAD1, PRDM13, MTERF2, SLCO5A1, BHLHE22, HNRNPDL, UHRF2, MASP2, RP11-524C21.1, TRDMT1,
CCNT2, C2orf68, ZNF3, RBPJ, PPIEL, HP1BP3, C2CD5, UBXN7, CLK1, ZKSCAN7, NBPF12, ACVR2B, PRDM10, EPHB2, SNCAIP, CLVS1, MAML1, ZEB2, SRGAP3, ANKRD10, TSTD2, RNPC3, STON1, EPC2, CCDC88A,
CAVIN4, NES, ZIC5, P2RY12, RCBTB2, BACH2, RIMKLB, LRP6, ARHGAP21, FAM184B, PTPRQ, GREB1, NR2E1, LRRTM2, ZIC2, NPY5R, CSRNP3, CDH12P2, SULT1C4, AGO1, CNR1, SH3YL1, GPM6A, CEP68, ADGRB3,
RIPOR2, SLC25A36, CCT6A3P, SEMA6A, SPIN1, ZNF248, SKIDA1, RIMS3, ZNF311, RGS17, ZFTA, TMEM169, SPAG17, ZNF454, PBRM1, COL2A1, ZSCAN9, KIDINS220, ZHX2, AGAP4, TTC23L, ZC2HC1A, SNAPC3, SLC10A7, CHD4,
NR2C2, H3-3A, NCAM1, TAFA2, ZKSCAN1, LGR5, THSD7A, GTF2IP1, EZH2, MIR1915HG, PRSS45P, DPY19L2, RORB, RP3-403A15.5, EFCAB7, MSANTD2, ZBTB5, MVB12B, SLITRK5, KMT5B, FUBP1, SP3, ANKRD20A2P, CHD7, KLF12,
MSANTD3-TMEFF1, LDLRAD3, CCDC39, SNRPGP10, TRIM33, GRIA2, ZNF605, E2F8, SEPSECS, RP11-213G2.5, ARGLU1, GLYATL1P2, KIAA0408, CNOT2, UBTD2, ENKUR, RNF144A, EMSY, ZNF608, ARL5B, PTPRG, DHX36, SCUBE3, EPC1, PRDM1,
CEP170, NAA40, GTF2IRD2B, CXXC4, CELF2, LRRTM3, SPAST, MMP16, TRMT13, CTC-493P15.2, TTC21B, SOX11, DRAXIN, CIB4, PLEKHG1, RAF1, CBLB, PHF14, SRSF11, POGZ, ARHGEF19, C9orf72, ATP6V1B1, TAS2R5, RP11-295P9.13

Transcription factor: TFDP2 (transcription factor Dp-2)
